Organism: Homo sapiens
Source: miEAA, miRTarBase mature

microRNAs (188):
hsa-let-7a-5p, hsa-let-7b-5p, hsa-miR-1-5p, hsa-miR-103a-3p, hsa-miR-105-5p, hsa-miR-107, hsa-miR-1179, hsa-miR-1236-3p, hsa-miR-124-3p, hsa-miR-1266-3p, hsa-miR-129-2-3p, hsa-miR-129-5p, hsa-miR-1298-5p, hsa-miR-1303, hsa-miR-137-3p, hsa-miR-140-3p, hsa-miR-145-5p, hsa-miR-147a, hsa-miR-155-3p, hsa-miR-15a-5p, hsa-miR-15b-5p, hsa-miR-16-5p, hsa-miR-183-3p, hsa-miR-185-5p, hsa-miR-187-5p,
hsa-miR-191-5p, hsa-miR-193b-3p, hsa-miR-195-3p, hsa-miR-195-5p, hsa-miR-1972, hsa-miR-200a-3p, hsa-miR-203a-3p, hsa-miR-203a-5p, hsa-miR-205-5p, hsa-miR-2054, hsa-miR-20b-5p, hsa-miR-21-5p, hsa-miR-211-5p, hsa-miR-214-3p, hsa-miR-214-5p, hsa-miR-216b-5p, hsa-miR-218-5p, hsa-miR-219a-2-3p, hsa-miR-22-3p, hsa-miR-221-3p, hsa-miR-222-3p, hsa-miR-2682-5p, hsa-miR-26a-5p, hsa-miR-26b-5p, hsa-miR-29a-3p,
hsa-miR-29b-3p, hsa-miR-29c-3p, hsa-miR-301a-5p, hsa-miR-301b-5p, hsa-miR-302b-5p, hsa-miR-302c-5p, hsa-miR-302d-5p, hsa-miR-302f, hsa-miR-30a-3p, hsa-miR-3130-5p, hsa-miR-3138, hsa-miR-3159, hsa-miR-320a-3p, hsa-miR-329-3p, hsa-miR-340-5p, hsa-miR-342-3p, hsa-miR-34a-3p, hsa-miR-34a-5p, hsa-miR-34b-3p, hsa-miR-34b-5p, hsa-miR-34c-5p, hsa-miR-3606-3p, hsa-miR-3613-5p, hsa-miR-3619-5p, hsa-miR-362-3p,
hsa-miR-3663-3p, hsa-miR-3671, hsa-miR-3685, hsa-miR-3688-5p, hsa-miR-371a-5p, hsa-miR-371b-5p, hsa-miR-372-5p, hsa-miR-373-5p, hsa-miR-378a-3p, hsa-miR-384, hsa-miR-3911, hsa-miR-3915, hsa-miR-3922-5p, hsa-miR-3928-3p, hsa-miR-3941, hsa-miR-424-5p, hsa-miR-4256, hsa-miR-4291, hsa-miR-4310, hsa-miR-4326, hsa-miR-4426, hsa-miR-4482-5p, hsa-miR-4491, hsa-miR-449a, hsa-miR-449b-5p,
hsa-miR-449c-5p, hsa-miR-452-5p, hsa-miR-4534, hsa-miR-4643, hsa-miR-4647, hsa-miR-4657, hsa-miR-4662b, hsa-miR-4680-3p, hsa-miR-4693-3p, hsa-miR-4714-5p, hsa-miR-4717-5p, hsa-miR-4724-5p, hsa-miR-4750-3p, hsa-miR-4753-3p, hsa-miR-4753-5p, hsa-miR-4761-5p, hsa-miR-491-3p, hsa-miR-491-5p, hsa-miR-494-3p, hsa-miR-497-5p, hsa-miR-498-5p, hsa-miR-500b-3p, hsa-miR-501-3p, hsa-miR-502-3p, hsa-miR-504-5p,
hsa-miR-506-3p, hsa-miR-5091, hsa-miR-512-5p, hsa-miR-513a-3p, hsa-miR-513c-3p, hsa-miR-5195-3p, hsa-miR-5197-5p, hsa-miR-541-5p, hsa-miR-548av-5p, hsa-miR-548c-3p, hsa-miR-548k, hsa-miR-548n, hsa-miR-548v, hsa-miR-551b-5p, hsa-miR-5587-5p, hsa-miR-561-5p, hsa-miR-5682, hsa-miR-5739, hsa-miR-603, hsa-miR-607, hsa-miR-6132, hsa-miR-615-3p, hsa-miR-616-5p, hsa-miR-621, hsa-miR-624-5p,
hsa-miR-644a, hsa-miR-646, hsa-miR-6515-3p, hsa-miR-670-3p, hsa-miR-6716-3p, hsa-miR-6757-3p, hsa-miR-6761-5p, hsa-miR-6782-3p, hsa-miR-6790-3p, hsa-miR-6801-5p, hsa-miR-6809-3p, hsa-miR-6821-3p, hsa-miR-6836-5p, hsa-miR-6838-5p, hsa-miR-6868-5p, hsa-miR-6871-3p, hsa-miR-6894-5p, hsa-miR-7152-5p, hsa-miR-7154-3p, hsa-miR-7157-5p, hsa-miR-761, hsa-miR-765, hsa-miR-766-5p, hsa-miR-767-5p, hsa-miR-7847-3p,
hsa-miR-7849-3p, hsa-miR-7853-5p, hsa-miR-7855-5p, hsa-miR-8054, hsa-miR-8064, hsa-miR-8082, hsa-miR-8485, hsa-miR-885-3p, hsa-miR-888-5p, hsa-miR-891a-3p, hsa-miR-892b, hsa-miR-922, hsa-miR-942-5p

microRNA set: CDK6
